Transcription factor: DDIT3 (DNA damage inducible transcript 3)
Species: Homo sapiens
Database: ChEA3 tissue library, endocrine glands
Content: genes co-expressed with the factor in samples of this tissue

Co-expressed genes (300):
DHDH, HAUS6P1, DUXA, UFSP1, SRSF10, RPS2P2, PLAC8L1, RP11-230C9.1, MTND4P10, RP11-927P21.5, CH17-264B6.4, GDI2P1, GLULP4, CEMP1, RPL12P35, RPL12P21, C8orf89, RP4-675G8.3, CFAP65, TAC3, RS1, RPSAP40, REG4, TRIM15, FBXL9P,
RP11-416L21.2, RPL12P17, DASS-312M4.10, RP11-760D2.10, CYMP, RP11-546B8.3, TRIM60P14, MYO1A, NPL, DYNLL1P1, SNRPCP10, AL049758.2, RCC2P8, RP4-730K3.3, FAM133CP, CTC-518B2.8, MTCO1P19, NDUFS5P5, OR7C1, GAST, RP1-66C13.4, GAPDHP45, OR4C4P, MAGEB3, BCL6B,
TMEM81, RP1-232L24.2, CEACAM4, RP1-39G22.4, OR7E128P, ZNF491, SESN1, AC018696.1, MPRIPP1, TMEM31, KHDC1P1, RP11-757G14.3, SNRPCP9, RP4-604A21.1, KCTD9P4, PSORS1C2, RP11-325E14.2, OR7E24, ZNF565, LA16C-60G3.6, FAR2P4, BLOC1S2P1, AE000660.4, RP11-1082L8.1, OR7D1P,
MTND5P8, CNPY1, RP11-211A18.1, CH17-262O2.1, KNOP1P5, CGB2, MORF4L2P1, RP11-366M4.11, UBE3B, MTND2P24, AKR1B10P2, HSPD1P16, RPL19P11, RP11-807H22.5, CEACAM21, MTND2P38, SPINT4, RP11-586K12.13, RNF212B, RP3-375P9.2, SATL1, RP11-718L23.1, RP11-1042B17.1, SLC25A6P2, RP11-169K19.1,
RP11-309P22.1, PLA2G5, EIF2S3B, CCDC152, HBZP1, MOCS1, HNRNPCP9, NCCRP1, OR52P1, RPL21P44, MRPL30P1, TEKT4P2, RAB39B, ATP5MC2P3, KATNBL1P6, YY2, MPPED1, RP11-454P7.3, ZNF230, SPRR2B, RP11-1084A12.1, AC114812.5, AC093838.4, GZMM, RP4-614C10.3,
NOP56P1, CDK2AP2P1, AK6, AC145212.1, MTND5P29, HS6ST1P1, SRP72P1, CLYBL, GTF2B, ZCCHC8, RP11-1267H10.2, PMS2P10, GRAMD4P7, RP11-147K6.2, OR7E117P, PMPCA, DNAJC19P9, DCLRE1CP1, THAP12P9, AWAT2, ZNF354A, HMGB1P31, MAGEC1, GBA1LP, MRPL53P1,
DBIL5P, RP1-190J20.2, EMILIN3, SMYD5, EAPP, SLC25A5P2, SRSF12, COX5BP6, CEACAM3, AC074141.1, RP11-333A23.1, RP11-713C19.2, RP11-574M7.1, UNK, CTA-313A17.3, ZNF34, IDH3B, TMX2, B4GALT7, SHISA3, RTL4, AC159540.14, SUMO1, RP13-104F24.3, KLK6,
SDR39U1, RPL7P48, BEX4, TTC21A, RPL7L1P10, LMO2, ERI2, NDUFAF7, KLK9, AC069154.4, CRELD1, ENPP7P11, RP1-182O16.2, ZNG1B, CLEC4D, ARFIP2, TPMTP1, GDF15, JRKL, NME9, FAM86HP, AC092580.1, FAM90A1, H2BP6, MPND,
KLKP1, PARL, AC005262.4, SERPINB6, COA5, ALPG, SARS2, ZC2HC1A, GNRH2, TLCD1, ZNF25, RNF113A, TMEM86A, HPGDS, ADGRE4P, GABRA6, TNPO1P3, MCAT, HMGN1P18, TVP23B, KRT8P20, AC243734.1, RP11-213G2.3, HMGCL, TYRP1,
MTND2P8, NUTF2P6, SLC25A5P8, RP11-452G18.1, PEF1, TMEM37, PI4KAP1, PRSS55, RP11-157J24.1, PRSS46P, RP13-228J13.5, RPS5P7, CTD-2510F5.6, STK24P1, NECAP2, PRPSAP2, GNGT2, ZNF763, IKBKE, SLC9A8, AC005017.2, FABP1, ADAT2, TPRA1, HPRT1,
AZI2, RHOXF1, LGALS9B, GHC-210E9.2, PHB1P19, HPS4, GGACT, FDX2, RP11-467H10.1, TIMCCP1, TCEAL7, RP11-466C23.5, RP11-545M17.3, EIF4EP2, TSPAN3, GPBAR1, CD200R1, AP000357.4, RUBCNL, RP11-144O23.22, PSMC4, RAB9B, BTF3P12, ZDHHC11, TKTL1,
FRMD8, ZRSR2P1, ZNF182, RP11-501C14.7, RBMXL2, RP5-1009N12.1, RP1-121G13.3, GTF2IRD1P1, MRPL58, MIA-RAB4B, C6orf62, OR6C72P, FCGR3A, FGL1, UBE2E2, ARL16, SYF2P2, PSPHP1, THOC7, AUTS2, MAP3K7, RPL23AP38, OXT, NUDT16L2P, CXCR2P1
